Organism: Drosophila melanogaster
Source: Gene Ontology annotations
Aspect: biological process
Evidence codes: IEP expression pattern; IGI genetic interaction; IMP mutant phenotype

Genes annotated directly (12):
- Atox1: involved in, IMP PMID:21465178
- CG11825 (uncharacterized protein): involved in, IMP PMID:17216353
- CG14036 (uncharacterized protein): involved in, IMP PMID:17216353
- CG14757 (uncharacterized protein): involved in, IEP PMID:17216353
- CG30377 (uncharacterized protein): involved in, IMP PMID:17216353
- CG6908 (uncharacterized protein): involved in, IMP PMID:17216353
- CG7194 (uncharacterized protein): involved in, IEP PMID:17216353
- Grx1 (Glutaredoxin 1): involved in, IGI with ATP7 PMID:27379771; IGI with Ctr1B PMID:27379771; IGI with Ctr1A PMID:27379771
- Mco3 (Multicopper oxidase 3): involved in, IMP PMID:21346125
- Mvl (Malvolio): involved in, IMP PMID:18281333
- Pdfr (Pigment-dispersing factor receptor): involved in, IMP PMID:17216353
- Syx5 (Syntaxin 5): involved in, IMP PMID:17216353

Further genes annotated to more specific terms (4):
- ATP7 (ATP7)
- Ctr1A
- Ctr1B
- Scox (Synthesis of cytochrome c oxidase)

GO term: copper ion homeostasis
Any process involved in the maintenance of an internal steady state of copper ions within an organism or cell.
Identifier: GO:0055070
Parent terms: is a monoatomic cation homeostasis; is a inorganic ion homeostasis
Child terms with annotated genes: intracellular copper ion homeostasis (5)
